microRNA set: CMP-N-acetylneuraminate biosynthetic process (GO:0006055)
Species: Homo sapiens
Database: miEAA, GO Annotations indirect mature

microRNAs (1):
- hsa-miR-324-5p
